Organism: Homo sapiens
Source: Gene Ontology annotations
Aspect: biological process
Evidence codes: IDA direct assay; IMP mutant phenotype

Genes annotated directly (2):
- STT3A (STT3 oligosaccharyltransferase complex catalytic subunit A): involved in, IDA PMID:31296534
- STT3B (STT3 oligosaccharyltransferase complex catalytic subunit B): involved in, IMP PMID:19167329

GO term: protein co-translational transfer of dolichol-linked oligosaccharide
A N-linked protein glycosylation process in which the preassembled dolichol-linked oligosaccharide precursor is transfered post-translationally to an asparagine residue within the motif Asn-X-Ser/Thr of the target protein. This is mediated by the OSTA complex.
Identifier: GO:0180058
Synonyms: protein cotranslational transfer of dolichol-linked oligosaccharide; protein N-linked glycosylation via asparagine, co-translational; protein N-linked glycosylation via asparagine, cotranslational
Parent terms: is a glycoprotein biosynthetic process; part of protein N-linked glycosylation
